Organism: Sus scrofa
Source: Gene Ontology annotations
Aspect: biological process
Evidence codes: IBA biological aspect of ancestor; IEA electronic annotation; ISS sequence or structural similarity

Genes annotated directly (3):
- HORMAD1 (HORMA domain containing 1): involved in, ISS; IEA
- PLD6 (phospholipase D family member 6): involved in, IBA; IEA
- STRA8 (stimulated by retinoic acid 8): involved in, IEA; IBA

Genes annotated directly: involved in, IEA (12):
SMC3 MEIOC PMS2 STAG3 AURKA HORMAD2 PSMA8 BOLL TEX11 C1H14orf39 FKBP6 TRIP13

Genes annotated directly: involved in, IBA (8):
CDCA2, MKI67, PKMYT1, RPA1, SYCP3, TUBGCP3, TUBGCP5, TUBGCP6

Further genes annotated to more specific terms (132):
A0A5G2R093, A0A8W4FLE8, ACTB, ACTR10, ACTR1A, ANKLE1, ASPM, ASZ1, ATM, BAG6, BIRC5, BRCA2, BRDT, BRIP1, BRME1, C1orf146, CAPZA1, CAPZB, CCNB1IP1, CDC20, CENPS, CENPX, CHFR, CNTD1, DCAF13,
DCTN1, DCTN2, DCTN3, DCTN4, DCTN5, DCTN6, DDX4, DMC1, DNMT3L, EDN1, EDNRA, EME1, EME2, ERCC4, ESPL1, F1RX69, FANCD2, FANCM, FBXO47, FIGNL1, FIRRM, FOXJ2, FOXJ3, GOLGA2, HFM1,
HSF2BP, HSF5, HUS1, IHO1, INCENP, ING2, KASH5, KATNAL2, KCTD19, M1AP, MAEL, MAJIN, MARF1, MASTL, MEI1, MEI4, MEIKIN, MEIOB, MLH1, MND1, MOS, MRE11, MSH4, MSH5, MUS81,
NCAPD2, NCAPH2, NDC80, NPPC, NPR2, NUF2, ORC4, PRODH2, PSMC3IP, PTTG1, RAD1, RAD50, RAD51C, RAD54B, RAD54L, RFFL, RHOA, RMI1, RPL10L, SGO1, SGO2, SHCBP1L, SHOC1, SKA1, SKA2,
SKA3, SLC25A31, SLX4, SMC4, SPATA22, SPIRE1, SPIRE2, SPO11, SUN1, SWSAP1, SYCE1, SYCE1L, SYCE2, SYCE3, SYCP1, TDRD9, TDRKH, TERB1, TERB2, TESMIN, TEX12, TEX14, TOP2A, TOP2B, TOP6BL,
TUBG2, UBR2, UCHL3, WEE2, ZCWPW1, ZNF541, ZSWIM7

GO term: meiotic cell cycle
Progression through the phases of the meiotic cell cycle, in which canonically a cell replicates to produce four offspring with half the chromosomal content of the progenitor cell via two nuclear divisions.
Identifier: GO:0051321
Parent terms: is a cell cycle; is a reproductive process; part of sexual reproduction
Child terms with annotated genes: meiotic cell cycle process (140)
